AXIN2 (Homo sapiens): relations recorded in curated interaction databases

AXIN2 interacts with AMER3 (IntAct) [PMID 24251807]; AMMECR1 (IntAct) [PMID 21304492]; AMOT (BioGRID) [PMID 32296183]; ANKRD6 (BioGRID/HPRD) [PMID 12183362]; AP1M1 (IntAct/BioGRID) [PMID 32296183]; APC (BioGRID/HPRD) [PMID 9554852, 10966653]; APC2 (BioGRID) [PMID 10021369]; AXIN1 (IntAct/BioGRID/HPRD) [PMID 16601693, 20128690, 22682247]; BARD1 (IntAct/BioGRID) [PMID 32296183]; BTRC (IntAct/BioGRID) [PMID 32296183]; BYSL (IntAct/BioGRID) [PMID 32296183]; C2orf68 (IntAct/BioGRID) [PMID 32296183]; CAPN7 (IntAct/BioGRID) [PMID 32296183]; CCDC112 (IntAct/BioGRID) [PMID 32296183]; CDC20 (IntAct/BioGRID) [PMID 22322943]; CHIC2 (IntAct/BioGRID) [PMID 32296183]; CSNK1E (HPRD) [PMID 12183362]; CTAG2 (IntAct/BioGRID) [PMID 32296183]; CTNNB1 (IntAct/DIP/BioGRID/HPRD) [PMID 9554852, 9566905, 10966653, 17510365, 22056988, 27684187]; CWF19L2 (IntAct/BioGRID) [PMID 32296183]; ELOA (IntAct/BioGRID) [PMID 32296183]; FAM161A (IntAct/BioGRID) [PMID 32296183]; FBP1 (IntAct/BioGRID) [PMID 24412244]; FBP2 (IntAct/BioGRID) [PMID 24412244]; FBXW11 (BioGRID) [PMID 25332235].
AXIN2 interacts with FXR1 (IntAct/BioGRID) [PMID 21653829]; FXR2 (IntAct/BioGRID) [PMID 21653829]; GSK3A (IntAct/BioGRID) [PMID 23602568, 30824926, 33961781, 36736316]; GSK3B (IntAct/BioGRID/HPRD) [PMID 9554852, 9566905, 10966653, 12183362, 23455922, 23602568 and 6 more]; H2BC9 (IntAct/BioGRID) [PMID 30021884]; HEMGN (IntAct/BioGRID) [PMID 24412244]; HOXB5 (IntAct/BioGRID) [PMID 32296183]; KCNK12 (IntAct/BioGRID) [PMID 24412244]; KDM5B (BioGRID) [PMID 19336002]; KIFC3 (IntAct/BioGRID) [PMID 32296183]; KRTAP10-10 (IntAct/BioGRID) [PMID 32296183]; KRTAP10-8 (IntAct/BioGRID) [PMID 32296183]; KRTAP4-5 (IntAct/BioGRID) [PMID 32296183]; KRTAP9-2 (IntAct/BioGRID) [PMID 32296183]; LNX1 (IntAct/BioGRID) [PMID 32296183]; MAP3K2 (BioGRID) [PMID 26884171]; MCRS1 (IntAct/BioGRID) [PMID 32296183]; NEDD9 (IntAct) [PMID 16815967]; NR4A1 (BioGRID) [PMID 24584437]; PLK1 (IntAct/DIP) [PMID 16815967]; PPP2CB (IntAct) [PMID 10698523]; PPP2R5A (IntAct/BioGRID) [PMID 32296183]; PRDX1 (IntAct/BioGRID) [PMID 24412244]; PRKCA (BioGRID) [PMID 36736316]; PSMB2 (IntAct/BioGRID) [PMID 32296183].
AXIN2 interacts with RANGAP1 (IntAct/BioGRID) [PMID 24412244]; RLIM (BioGRID) [PMID 24584437]; RNF111 (BioGRID/HPRD) [PMID 16601693, 24584437]; RNF146 (BioGRID) [PMID 21478859, 27521426]; RPS27A (DIP) [PMID 19759537]; SCNM1 (IntAct/BioGRID) [PMID 32296183]; SIAH1 (BioGRID) [PMID 28546513]; SMAD1 (IntAct/BioGRID) [PMID 24412244]; SMAD3 (HPRD) [PMID 11438668]; SMAD7 (BioGRID/HPRD) [PMID 16601693, 24584437, 27292644]; STX11 (IntAct/BioGRID) [PMID 32296183]; TCEA2 (IntAct/BioGRID) [PMID 32296183]; TCEANC (IntAct/BioGRID) [PMID 32296183]; TGFB1 (IntAct/BioGRID) [PMID 24412244]; TGIF1 (IntAct) [PMID 25873176]; TNKS (IntAct) [PMID 19759537]; TNKS2 (IntAct/BioGRID) [PMID 19759537, 27521426]; TOP3B (IntAct/BioGRID) [PMID 32296183]; TSGA10 (IntAct/BioGRID) [PMID 32296183]; TXLNA (IntAct/BioGRID) [PMID 32296183]; TXLNB (IntAct/BioGRID) [PMID 32296183]; UBA52 (DIP) [PMID 19759537]; UBB (DIP) [PMID 19759537]; UBC (DIP) [PMID 19759537]; ZNF124 (IntAct/BioGRID) [PMID 32296183].
AXIN2 interacts with ZNF189 (IntAct/BioGRID) [PMID 24412244]; ZNF417 (IntAct/BioGRID) [PMID 32296183]; ZNF587 (IntAct/BioGRID) [PMID 32296183]; ZNF648 (IntAct/BioGRID) [PMID 32296183].
AXIN2 is in a complex with APC (IntAct) [PMID 14681455, 23169527, 25200911]; APC2 (IntAct) [PMID 14681455, 23169527, 25200911]; CSNK1A1 (IntAct) [PMID 14681455, 23169527, 25200911]; GSK3A (IntAct) [PMID 14681455, 23169527, 25200911]; GSK3B (IntAct) [PMID 14681455, 23169527, 25200911].